negative regulation of germinal center formation
Canis lupus familiaris, Gene Ontology annotations

Any process that stops, prevents, or reduces the frequency, rate, or extent of germinal center formation.

Identifier: GO:0002635
Synonyms: down regulation of germinal center formation; down-regulation of germinal center formation; downregulation of germinal center formation
Parent terms: is a regulation of germinal center formation; is a negative regulation of adaptive immune response based on somatic recombination of immune receptors built from immunoglobulin superfamily domains; is a negative regulation of developmental process
Regulates: negatively regulates germinal center formation
Aspect: biological process
Evidence codes: IEA electronic annotation

Genes annotated directly (2):
- RC3H1 (ring finger and CCCH-type domains 1): involved in, IEA
- FOXJ1 (forkhead box J1): involved in, IEA
